# combined

Organism: Homo sapiens
Source: Harmonizome dataset GeneRIF Biological Term Annotations
Set type: biological term
Association: gene-biological term associations from literature-supported statements describing functions of genes
Measurement: association by literature curation

Genes (990):
AARS1, ABCB1, ABCB11, ABCC1, ABCC2, ABCD1, ABCG2, ACE, ACE2, ACHE, ACKR3, ACSF3, ADA, ADAM10, ADAM12, ADAM17, ADAMTS13, ADGRL3, ADH1B, ADH1C, ADIPOQ, ADM, ADRA2A, ADRA2B, ADRB2,
ADRB3, ADSS2, AFP, AGER, AGO1, AGT, AGTR1, AHR, AHSG, AICDA, AIRE, AKAP13, AKT1, AKT2, ALB, ALDH1A1, ALDH2, ALK, AMACR, AMELY, AMH, ANGPT1, ANGPT2, ANGPTL3, ANXA7,
APEX1, APH1A, APOA1, APOA2, APOA4, APOA5, APOB, APOC1, APOC3, APOE, APOH, APP, AQP4, AR, ARF6, ARG1, ARL6IP5, ARMS2, ARTN, ARX, ASIC1, ATIC, ATM, ATP2A2, ATP5F1B,
ATRX, AURKAIP1, AVPR1A, AXIN1, AZF1, B2M, BACH1, BAP1, BAX, BCAM, BCAR1, BCL2, BCL2L1, BCL2L11, BCL6, BDNF, BECN1, BGLAP, BGN, BIRC3, BIRC5, BLVRA, BMAL1, BMI1, BMP2,
BMP7, BMPR2, BNIP3, BPY2, BRAF, BRCA1, BRCA2, BSG, BST1, BST2, BUB1B, C1QA, C3, C5AR2, CA9, CACNA1A, CACNA1C, CACNA2D1, CACNB2, CALCR, CALHM1, CAPN3, CARD8, CASP3, CASQ1,
CASQ2, CAV1, CBS, CCL17, CCL19, CCL2, CCL21, CCL4L2, CCL5, CCN1, CCNA2, CCND1, CCND3, CCR2, CD14, CD24, CD27, CD34, CD36, CD38, CD3D, CD40LG, CD44, CD46, CD80,
CD83, CD86, CD99, CDC45, CDH1, CDH13, CDH17, CDK4, CDK6, CDK7, CDKAL1, CDKL5, CDKN1A, CDKN1B, CDKN1C, CDKN2A, CDKN2B, CDX2, CEACAM5, CEBPA, CENPW, CEP290, CER1, CETP, CFH,
CFHR1, CFHR3, CFI, CFLAR, CFTR, CHAT, CHCHD1, CHEK1, CHEK2, CHI3L1, CHKB, CHN2, CHRM3, CHRM5, CHRNA4, CHRNA5, CHRNA6, CHRNA7, CHRNB2, CHRNB3, CHST6, CLCNKA, CLCNKB, CLU, CNA1,
CNOT7, CNOT8, COL1A1, COL3A1, COL5A1, COL5A2, COMT, COQ10A, CORO1A, CPT1B, CRABP1, CREB1, CRHR1, CRIPTO, CRISP1, CRP, CRYBB2, CSF3, CSMD3, CSNK2A1, CST3, CTCF, CTLA4, CTNNB1, CTSS,
CX3CL1, CX3CR1, CXADR, CXCL10, CXCL12, CXCL13, CXCL8, CXCR3, CXCR4, CYLD, CYP11A1, CYP11B2, CYP17A1, CYP19A1, CYP1A1, CYP1A2, CYP1B1, CYP21A2, CYP2C9, CYP2D6, CYP2E1, CYP39A1, CYP3A4, CYP3A5, CYSLTR1,
DAPK1, DAZ1, DBH, DCLRE1C, DCX, DCXR, DDB2, DGUOK, DHFR, DIABLO, DICER1, DIO2, DKK1, DLGAP5, DLL4, DMD, DMRT1, DMTF1, DNAJA1, DNAJA2, DNAJB1, DNAJB4, DNASE1, DOCK8, DOCK9,
DOLK, DPP3, DPP4, DPYSL5, DRD2, DRD4, DROSHA, DTX3L, DUSP1, E2F1, ECM1, EDNRA, EDNRB, EGF, EGFL7, EGFR, EGR2, EHD3, EIF2AK3, EIF4E, EIF4EBP1, ELAVL1, ELMO1, ELOVL2, ELP1,
EME1, ENO1, ENO2, ENPP1, ENPP4, EPAS1, EPCAM, EPHX1, EPO, ERBB2, ERBB3, ERCC1, ERCC2, ERCC4, ERG, ESR1, ESR2, EZH2, F11, F12, F13A1, F2, F3, F5, F7,
F8, F9, FAAH, FABP2, FABP4, FABP5, FADD, FADS2, FADS3, FAP, FAS, FASLG, FBN1, FBXO32, FCGR2A, FCGR3A, FEN1, FERMT3, FGF2, FGF21, FGF4, FGF7, FGF8, FGFR1, FGFR2,
FGFR3, FGG, FGR, FLG, FLNA, FLT1, FMOD, FMR1, FN1, FOLH1, FOLR1, FOXC2, FOXL2, FOXN1, FOXO1, FOXO3, FOXP2, FOXP3, FREM3, FSCN1, FSHB, FSHR, FTL, FTO, FXN,
FXYD5, G6PD, GAB1, GABRB2, GAD1, GAD2, GATA1, GATA3, GC, GFAP, GFRA1, GFRA3, GH1, GINS2, GJB1, GJB2, GLI2, GNA11, GNAQ, GNB3, GPBAR1, GPC3, GPI, GPR55, GPX1,
GRB10, GRB2, GRIA1, GRIA2, GRIN1, GRIN2A, GRIN2B, GSK3B, GSN, GSTA1, GSTM1, GSTP1, GSTT1, GTF2I, H19, HAS2, HBA2, HBG1, HBG2, HCAR3, HCFC1, HCK, HDAC1, HDAC3, HDAC6,
HESX1, HFE, HGF, HIF1A, HK2, HLA-C, HLA-DQA1, HLA-DRB1, HLA-E, HLA-G, HMGA2, HMGB1, HMGB2, HMGN3, HMMR, HMOX1, HNMT, HOXA10, HOXA11, HP, HPSE, HS1BP3, HSP90AA1, HSPA4, HSPB1,
HTR1A, HTR2A, HTR7, HTRA1, HTT, IAPP, ICAM1, ID1, ID3, IDE, IDH1, IDH2, IFNG, IFNGR1, IFNL3, IGF1, IGF1R, IGF2, IGF2BP2, IGFBP2, IGFBP3, IKBKB, IKBKE, IKBKG, IL10,
IL12B, IL13, IL15, IL17A, IL17RD, IL18, IL19, IL1A, IL1B, IL1RAP, IL1RAPL1, IL1RN, IL2, IL20, IL21, IL22RA2, IL23R, IL27, IL2RA, IL2RG, IL4R, IL6, IL6R, IL6ST, IL7R,
ILK, ING1, INHA, INS, INSR, IRF1, IRF4, IRF8, IRS1, IRS3P, ITGA4, ITGAL, ITGAM, ITGAV, ITGB1, ITGB3, ITIH3, ITIH4, ITPR1, JAK2, JAK3, JAM3, KCNH2, KCNMB1, KCNN3,
KCNQ1, KCNQ2, KDR, KIDINS220, KIF11, KIR2DL3, KIR2DS2, KIT, KLC1, KLF17, KLF4, KLK3, KMO, KRAS, KRT12, KRT19, KRT20, KRT7, L1RE1, LAMC2, LATS2, LCE3D, LDLR, LDLRAP1, LEP,
LEPR, LGALS1, LGALS3, LHCGR, LHX3, LHX4, LIF, LIG4, LIMD1, LIPC, LIPE, LMAN1, LMNA, LOX, LPA, LPL, LRBA, LRRK2, LTC4S, LYN, LYRM4, MADD, MAFA, MAK, MALT1,
MAOA, MAP2K1, MAP2K4, MAPK1, MAPK14, MAPK3, MAPK8, MAPT, MBL2, MBNL1, MBNL2, MC4R, MCFD2, MCL1, MCM2, MDM2, MECOM, MEIS1, MELTF, MET, METTL17, MEX3B, MGMT, MICA, MIR126,
MIR145, MIR17HG, MIR192, MIR197, MIR200C, MIR21, MIR215, MIR222, MIR29C, MIR31, MIR328, MIRLET7G, MKI67, MKNK1, MLANA, MLH1, MMACHC, MME, MMEL1, MMP1, MMP12, MMP13, MMP14, MMP2, MMP3,
MMP9, MSTN, MSX1, MT1A, MTHFD1, MTHFR, MTOR, MTR, MUC1, MUS81, MUTYH, MYC, NAA50, NAPSA, NAT1, NAT2, NCAN, NCR1, NCR3, NDUFAF5, NEFL, NES, NEUROD1, NEWENTRY, NF2,
NFKB1, NID2, NIPAL4, NIPSNAP1, NIPSNAP2, NKX2-1, NKX2-5, NLRP3, NOD2, NOS2, NOS3, NOTCH3, NPHS2, NPPB, NQO1, NQO2, NR1I2, NRF1, NTN1, NUDT1, OAS3, OASL, ODAD2, OGG1, OPA1,
OPN4, OPRM1, ORAI1, OSBPL10, OTX2, OXTR, P2RX7, P2RY1, P2RY12, PARP1, PARP14, PARP9, PAX8, PAX9, PCA3, PCOLCE, PCSK1, PCSK9, PDE4A, PDF, PDGFB, PDGFRA, PDGFRB, PDHA1, PDK1,
PDX1, PDXK, PEBP1, PGF, PGM3, PGR, PHOX2B, PI3, PIK3CA, PIK3CB, PIK3CD, PINK1, PLA2G4A, PLAAT3, PLAU, PLCE1, PLD2, PLK4, PMP22, PNMA2, PNPLA2, PNPO, PNPT1, POLB, POLD1,
POLE, POLG, PON1, POR, POU1F1, POU2AF1, POU3F1, PPARA, PPARG, PPARGC1A, PPM1D, PPP2CA, PRDM1, PRDX4, PRDX6, PRKAA1, PRKCB, PRKCD, PRKCZ, PRKD1, PRKN, PRL, PRNP, PROC, PROKR2,
PROP1, PROX1, PRPH2, PRRT2, PRSS1, PRTN3, PSCA, PSEN1, PTBP1, PTCRA, PTEN, PTGER1, PTGS2, PTP4A3, PTPN11, PTPN22, PTPN6, PTPRC, PYCARD, QPCT, RAB5B, RAC1, RAD51, RAD9A, RAG1,
RAN, RANBP2, RANBP9, RAP1A, RAP2A, RARB, RASSF1, RBM28, RBM38, REG1B, RELA, REN, RET, RFC1, RFXANK, RGS16, RHAG, RHD, RICTOR, RIPK1, RLN2, RMDN3, RNASEL, RNR2, ROCK1,
RP2, RPA1, RPS14, RPS6KB1, RTEL1, RUNX1, RUVBL1, RXRG, S100A2, S100A4, S100B, SAA1, SALL4, SATB2, SCD, SCGB1A1, SCN1A, SCN2A, SCN3B, SERPINB5, SERPINE1, SERPINF1, SETX, SFN, SFRP2,
SFTPB, SHBG, SHC3, SHH, SHMT1, SIRT2, SKA3, SLC12A3, SLC16A1, SLC16A4, SLC19A1, SLC25A1, SLC2A1, SLC2A2, SLC2A9, SLC45A3, SLC4A1, SLC6A2, SLC6A3, SLC6A4, SLCO1A2, SLCO1B1, SLCO1B3, SLCO5A1, SMAD4,
SMARCAL1, SNAI2, SNCA, SNCB, SNCG, SNTA1, SNX29, SOCS3, SOD1, SOD2, SOD3, SORL1, SOX2, SP1, SP3, SPHK1, SPP1, SQSTM1, SRC, SRD5A1, SREBF1, SRF, ST6GALNAC5, STARD3, STAT1,
STAT3, STAT6, STRN3, STX1A, SULF1, SUOX, SV2A, SYCN, TACR1, TAP1, TARDBP, TBX3, TCF7L2, TCN2, TEK, TERT, TET2, TF, TFAP2A, TFPI, TG, TGFA, TGFB1, TGFB2, TGFBI,
TGFBR1, TGFBR2, THAP1, THBS1, TICAM1, TIMP1, TIMP2, TLE5, TLR2, TLR3, TLR4, TLR9, TNF, TNFAIP3, TNFRSF10B, TNFRSF11A, TNFRSF11B, TNFRSF1A, TNFSF10, TNFSF13, TNFSF13B, TNFSF15, TNFSF4, TNFSF9, TNNI3,
TNNT2, TNXB, TOP2A, TOR1A, TP53, TP53AIP1, TP63, TP73, TPH1, TPH2, TRAF7, TREM2, TRIM28, TRIM63, TRIP11, TRPC3, TRPC6, TRPM6, TRPM7, TSPY1, TTC7A, TTC7B, TTK, TTN, TTR,
TWIST1, TXNIP, TYMS, UBB, UBE2D3, UCP1, UCP2, UGT1A1, UGT1A7, UGT1A9, UGT2B15, UGT2B7, UMOD, USF1, VCAM1, VDR, VEGFA, VEGFC, VHL, VKORC1, VPREB3, VSNL1, VWF, WFDC2, WSB1,
WT1, XDH, XIAP, XPA, XPC, XRCC1, XRCC2, XRCC3, XRCC4, YAP1, YBX1, YWHAQ, YWHAZ, ZAP70, ZFP36
